Organism: Homo sapiens
Source: Harmonizome dataset WikiPathways Pathways 2024
Set type: pathway
Association: protein-pathway associations from curated pathways
Measurement: association by literature curation

Genes (44):
- ADCY3 (adenylate cyclase 3)
- ADCY6 (adenylate cyclase 6)
- ADCY9 (adenylate cyclase 9)
- AQP2 (aquaporin 2)
- AQP3 (aquaporin 3 (Gill blood group))
- AQP4 (aquaporin 4)
- ARHGDIA (Rho GDP dissociation inhibitor alpha)
- ARHGDIB (Rho GDP dissociation inhibitor beta)
- ARHGDIG (Rho GDP dissociation inhibitor gamma)
- AVP (arginine vasopressin)
- AVPR2 (arginine vasopressin receptor 2)
- CREB1 (cAMP responsive element binding protein 1)
- CREB3 (cAMP responsive element binding protein 3)
- CREB3L1 (cAMP responsive element binding protein 3 like 1)
- CREB3L2 (cAMP responsive element binding protein 3 like 2)
- CREB3L3 (cAMP responsive element binding protein 3 like 3)
- CREB3L4 (cAMP responsive element binding protein 3 like 4)
- CREB5 (cAMP responsive element binding protein 5)
- DCTN1 (dynactin subunit 1)
- DCTN2 (dynactin subunit 2)
- DCTN4 (dynactin subunit 4)
- DCTN5 (dynactin subunit 5)
- DCTN6 (dynactin subunit 6)
- DYNC1H1 (dynein cytoplasmic 1 heavy chain 1)
- DYNC1I1 (dynein cytoplasmic 1 intermediate chain 1)
- DYNC1I2 (dynein cytoplasmic 1 intermediate chain 2)
- DYNC1LI1 (dynein cytoplasmic 1 light intermediate chain 1)
- DYNC1LI2 (dynein cytoplasmic 1 light intermediate chain 2)
- DYNC2H1 (dynein cytoplasmic 2 heavy chain 1)
- DYNC2LI1 (dynein cytoplasmic 2 light intermediate chain 1)
- DYNLL1 (dynein light chain LC8-type 1)
- DYNLL2 (dynein light chain LC8-type 2)
- GNAS (GNAS complex locus)
- NSF (N-ethylmaleimide sensitive factor, vesicle fusing ATPase)
- PRKACA (protein kinase cAMP-activated catalytic subunit alpha)
- PRKACB (protein kinase cAMP-activated catalytic subunit beta)
- PRKACG (protein kinase cAMP-activated catalytic subunit gamma)
- RAB11A (RAB11A, member RAS oncogene family)
- RAB11B (RAB11B, member RAS oncogene family)
- RAB5A (RAB5A, member RAS oncogene family)
- RAB5B (RAB5B, member RAS oncogene family)
- RAB5C (RAB5C, member RAS oncogene family)
- STX4 (syntaxin 4)
- VAMP2 (vesicle associated membrane protein 2)

Gene set: Vasopressin regulated water reabsorption
Link: https://www.wikipathways.org/pathways/WP5085.html
